Organism: Homo sapiens
Source: ChEA3, Enrichr query co-occurrence library
Content: the 300 genes that most often appear with the factor in gene lists submitted for enrichment analysis

Co-occurring genes (299):
EGR1, CADPS2, SERPINB8, TP53INP1, PTP4A3, DDR2, HHAT, NCOA3, HOOK2, DNAI4, OSCP1, SPEF2, FMO4, RORA, PXDN, CELSR1, CCDC191, PLPPR3, CPAMD8, ARHGAP42, CCNG2, BHLHE40, AURKB, LRIG1, GDF15,
IFT70B, KLHL24, KLF4, ZNF397, CDKN2AIP, KIF5C, TCP11L2, PDE4B, NR4A3, SELENOP, IFI6, TXNIP, NFIB, ABAT, BMF, YPEL3, BCL6, SATB1, SERPINI1, MGAT4A, PARP14, DTNA, IFT70A, CREBRF, MYB,
SLFN5, KCNMA1, KCNMB3, FANK1, HMOX1, RHOB, CALCOCO1, SMIM29, PLEKHB1, DDIT4, CACNA1A, CHN2, STOX1, RSAD2, NBEA, PBXIP1, HBP1, DNAAF11, KLHDC9, TSC22D3, YPEL2, SOX4, SMAD3, FBXO32, ENPP5,
ATF3, ZC3H6, CHD6, MELTF, CFAP43, PBX1, COLEC11, PGF, IFIT2, BCL2, SPATA6, GLIS3, ZNF596, NR4A2, NFIA, TINAGL1, SETBP1, CEP126, ZNF425, POLI, GASK1B, TCTN1, ABTB1, ZMAT1, DEPP1,
EFHC1, PNRC1, FOXP2, ID2, FOS, TRIM2, ATOH8, SYTL2, DDX60, DLEC1, ARID5B, PDE4D, CFAP70, ZSCAN30, LDLRAD4, BBC3, CYP21A2, CTSK, TMEM67, CCDC146, DPYSL2, H2AC6, RFX3, ATOSA, IKZF2,
FBXO36, THBS1, BCL2L11, ATP8A1, N4BP2L1, PCDHGA5, CADM1, NEK11, ESR1, STON1, IFIT3, ZNF608, ABCA1, SRGAP3, GABARAPL1, IRF7, RETREG1, VSIG2, KCTD11, NEDD9, RSPH1, DYNC2LI1, NME5, ELF3, PLCL1,
TNFSF10, HOOK1, RIGI, ZFP14, GSTA4, NCOA7, KLHDC1, CTSF, SPACA9, PDGFC, SLC44A5, LPAR1, SORBS2, DUSP4, TRPS1, CBLB, FBXO15, FRAT1, SAMD15, CDH19, SPATA17, ID1, CXXC4, KRCC1, JDP2,
RNF144B, CEBPD, CFAP53, PRUNE2, RNF213, CCDC170, IFI44L, NFATC1, PIGU, SOX2, FRY, MITF, NUPR1, ORAI3, PRDM1, EPAS1, RPS6KA2, CXCL8, ZNF214, INHBB, ALPK1, FMO5, HIVEP3, SOX5, ZFHX3,
SYNE1, LGALS12, CSTB, ID4, EPSTI1, SNTB1, NCALD, DNAH7, COL9A2, SIPA1L2, VWA5A, SESN3, DMD, PELI2, GATD3, GRAMD1C, LGALSL, RASSF2, IFIH1, DLX2, ICA1, FGFR1, STK4, LZTFL1, XAF1,
ARRDC3, NDRG1, TCF7L2, ZNF546, IQCN, LYRM9, RIN2, RGL1, SLC40A1, TLR5, BAZ2B, HECA, ADGRG1, TMTC2, BCAS3, ATP6AP1L, NEAT1, ELAPOR1, SYNE3, NIBAN1, OLFML2A, NFATC2, DPYD, SPRY1, EFNA1,
NAV2, CLGN, COBL, CMPK2, MAST4, EGR3, MCC, FTH1, IFIT1, IFI27, NEBL, PDE4DIP, NEGR1, MAML3, WDR31, WDR19, KLF15, NPAS3, ZFP36L1, LTBP3, SLC25A27, DUSP5, SMIM14, ARSD, C5,
ZNF493, BBOF1, ZNF610, BTBD8, ITM2C, BTG2, RGS2, RNASEL, PNPLA7, HNMT, RBM43, BBS12, SDK1, RHOU, TMEM229B, SPATA7, SPATA13, DNAH5, AKR1C3, MATCAP2, ZNF117, GPNMB, MCOLN3, CCN2

Transcription factor: ZNF396 (zinc finger protein 396)
